Gene list: PMC5731705-pone.0189664.s004.xlsx-DN Vs control-GO 0030198
Species: Homo sapiens
Database: Enrichr library Rummagene signatures
Study: PMC5731705
Set type: gene sets mined from supplementary tables of open-access papers
Resource: https://rummagene.com/

Labelled down (35):
- ITGA6 (integrin subunit alpha 6)
- MMP14 (matrix metallopeptidase 14)
- ABI3BP (ABI family member 3 binding protein)
- MMP12 (matrix metallopeptidase 12)
- DPP4 (dipeptidyl peptidase 4)
- TNXA (tenascin XA (pseudogene))
- CTSK (cathepsin K)
- DDR1 (discoidin domain receptor tyrosine kinase 1)
- AGRN (agrin)
- COL11A1 (collagen type XI alpha 1 chain)
- MFAP5 (microfibril associated protein 5)
- COL7A1 (collagen type VII alpha 1 chain)
- CCN2 (cellular communication network factor 2)
- COL5A3 (collagen type V alpha 3 chain)
- GPM6B (glycoprotein M6B)
- ADAMTS5 (ADAM metallopeptidase with thrombospondin type 1 motif 5)
- DPT (dermatopontin)
- OLFML2A (olfactomedin like 2A)
- CTSS (cathepsin S)
- TNXB (tenascin XB)
- COMP (cartilage oligomeric matrix protein)
- RGCC (regulator of cell cycle)
- COL14A1 (collagen type XIV alpha 1 chain)
- ITGA2 (integrin subunit alpha 2)
- VIT (vitrin)
- FAP (fibroblast activation protein alpha)
- ANTXR1 (ANTXR cell adhesion molecule 1)
- KAZALD1 (Kazal type serine peptidase inhibitor domain 1)
- LAMB3 (laminin subunit beta 3)
- CRISPLD2 (cysteine rich secretory protein LCCL domain containing 2)
- MFAP4 (microfibril associated protein 4)
- ITGA3 (integrin subunit alpha 3)
- FMOD (fibromodulin)
- COL8A2 (collagen type VIII alpha 2 chain)
- CYP1B1 (cytochrome P450 family 1 subfamily B member 1)
